Disease: Adult type dermatomyositis
Species: Homo sapiens
Database: DisGeNET, curated associations
UMLS: C0221056
Class: Disease or Syndrome

Associated genes (6):
- TNF (tumor necrosis factor): score 0.40; CTD; 1 papers
- IL1B (interleukin 1 beta): score 0.35; CTD; 1 papers
- C2 (complement C2): score 0.31; CTD; 1 papers
- C9 (complement C9): score 0.31; CTD; 1 papers
- HLA-B (major histocompatibility complex, class I, B): score 0.31; CTD; 1 papers
- IL1A (interleukin 1 alpha): score 0.31; CTD; 1 papers
